Organism: Homo sapiens
Source: Harmonizome dataset GAD Gene-Disease Associations
Set type: disease
Association: gene-disease associations curated from genetic association studies
Measurement: genetic association by data aggregation from genome-wide association and other genetic association studies

Genes (3):
GSTM1 GSTT1 HLA-DRB1

Gene set: myelodysplastic syndrome
Myelodysplastic syndromes are a class of syndromes which involve ineffective production (or dysplasia) of the myeloid class of blood cells.. A clonal hematopoietic disorder characterized by dysplasia and ineffective hematopoiesis in one or more of the hematopoietic cell lines. The dysplasia may be accompanied by an increase in myeloblasts, but the number is less than 20%, which, according to the WHO guidelines, is the requisite threshold for the diagnosis of acute myeloid leukemia. It may occur de novo or as a result of exposure to alkylating agents and/or radiotherapy. (WHO, 2001) (Experimental Factor Ontology, EFO_0000198)
